hypertrichosis
Mus musculus, Alliance of Genome Resources disease annotations

A hair disease characterized by hair growth that is abnormal in quantity or location.

Identifier: DOID:420
Synonyms: hypertrichoses
Parent terms: is a hair disease
Child terms with annotated genes: Fontaine progeroid syndrome (1); Barber-Say syndrome (1); hypertrichotic osteochondrodysplasia Cantu type (2); Oliver-McFarlane syndrome (2); Coffin-Siris syndrome (16)
Evidence codes: IEA electronic annotation

Associated genes (1):
- Abca5 (ATP-binding cassette, sub-family A member 5): implicated via orthology, IEA based on ABCA5 (Hsa)

Further genes annotated to more specific terms (22):
Twist2, Arid2, Smarcd1, Slc25a24, Sox11, Bicra, Pnpla6, Smarca4, Smarcc1, Kcnj8, Smarcd3, Pnpla7, Smarcd2, Sox4, Smarce1, Arid1b, Smarcb1, Abcc9, Dpf2, Arid1a, Smarcc2, Phf10
